Organism: Homo sapiens
Source: Human Phenotype Ontology gene annotations

Genes with this phenotype in their diseases (4):
- LMX1B (LIM homeobox transcription factor 1 beta): Nail-patella syndrome (ORPHA:2614, frequent)
- MYH11 (myosin heavy chain 11): aortic aneurysm, familial thoracic 4 (OMIM:132900)
- SLC24A5 (solute carrier family 24 member 5): Oculocutaneous albinism type 6 (ORPHA:370097, very frequent)
- TYRP1 (tyrosinase related protein 1): Skin/Hair/Eye Pigmentation, Variation In, 11 (OMIM:612271)

Further genes annotated to more specific terms (141):
- ACTB (actin beta)
- ACTG1 (actin gamma 1)
- ADAMTSL4 (ADAMTS like 4)
- ADGRV1 (adhesion G protein-coupled receptor V1)
- AKT1 (AKT serine/threonine kinase 1)
- AP3B1 (adaptor related protein complex 3 subunit beta 1)
- AP3D1 (adaptor related protein complex 3 subunit delta 1)
- ARSG (arylsulfatase G)
- ATP10A (ATPase phospholipid transporting 10A (putative))
- BAZ1B (bromodomain adjacent to zinc finger domain 1B)
- BEST1 (bestrophin 1)
- BLOC1S3 (biogenesis of lysosomal organelles complex 1 subunit 3)
- BLOC1S5 (biogenesis of lysosomal organelles complex 1 subunit 5)
- BLOC1S6 (biogenesis of lysosomal organelles complex 1 subunit 6)
- BRAF (B-Raf proto-oncogene, serine/threonine kinase)
- BUD23 (BUD23 rRNA methyltransferase and ribosome maturation factor)
- C1QTNF5 (C1q and TNF related 5)
- CASZ1 (castor zinc finger 1)
- CBL (Cbl proto-oncogene)
- CEP78 (centrosomal protein 78)
- CHN1 (chimerin 1)
- CHRDL1 (chordin like 1)
- CLIP2 (CAP-Gly domain containing linker protein 2)
- CLRN1 (clarin 1)
- COL18A1 (collagen type XVIII alpha 1 chain)
- CPAMD8 (C3 and PZP like alpha-2-macroglobulin domain containing 8)
- DCT (dopachrome tautomerase)
- DNAJC30 (DnaJ heat shock protein family (Hsp40) member C30)
- DTNBP1 (dystrobrevin binding protein 1)
- EDC3 (enhancer of mRNA decapping 3)
- EDN3 (endothelin 3)
- EDNRB (endothelin receptor type B)
- EIF4H (eukaryotic translation initiation factor 4H)
- ELN (elastin)
- ELP1 (elongator acetyltransferase complex subunit 1)
- EPG5 (ectopic P-granules 5 autophagy tethering factor)
- FKBP6 (FKBP prolyl isomerase family member 6 (inactive))
- GABRD (gamma-aminobutyric acid type A receptor subunit delta)
- GNAQ (G protein subunit alpha q)
- GPR143 (G protein-coupled receptor 143)
- GTF2I (general transcription factor IIi)
- GTF2IRD1 (GTF2I repeat domain containing 1)
- GTF2IRD2 (GTF2I repeat domain containing 2)
- HARS1 (histidyl-tRNA synthetase 1)
- HERC2 (HECT and RLD domain containing E3 ubiquitin protein ligase 2)
- HPS1 (HPS1 biogenesis of lysosomal organelles complex 3 subunit 1)
- HPS4 (HPS4 biogenesis of lysosomal organelles complex 3 subunit 2)
- HPS5 (HPS5 biogenesis of lysosomal organelles complex 2 subunit 2)
- HPS6 (HPS6 biogenesis of lysosomal organelles complex 2 subunit 3)
- HRAS (HRas proto-oncogene, GTPase)
- HSPG2 (heparan sulfate proteoglycan 2)
- IMPG1 (interphotoreceptor matrix proteoglycan 1)
- IMPG2 (interphotoreceptor matrix proteoglycan 2)
- KANSL1 (KAT8 regulatory NSL complex subunit 1)
- KCNAB2 (potassium voltage-gated channel subfamily A regulatory beta subunit 2)
- KIT (KIT proto-oncogene, receptor tyrosine kinase)
- KITLG (KIT ligand)
- KRAS (KRas proto-oncogene, GTPase)
- LIMK1 (LIM domain kinase 1)
- LRMDA (leucine rich melanocyte differentiation associated)
- LUZP1 (leucine zipper protein 1)
- LYST (lysosomal trafficking regulator)
- LZTR1 (leucine zipper like post translational regulator 1)
- MAFB (MAF bZIP transcription factor B)
- MAGEL2 (MAGE family member L2)
- MAP2K1 (mitogen-activated protein kinase kinase 1)
- MAP2K2 (mitogen-activated protein kinase kinase 2)
- MAPK1 (mitogen-activated protein kinase 1)
- MARK2 (microtubule affinity regulating kinase 2)
- MC1R (melanocortin 1 receptor)
- METTL27 (methyltransferase like 27)
- MITF (melanocyte inducing transcription factor)
- MLPH (melanophilin)
- MLXIPL (MLX interacting protein like)
- MMP23B (matrix metallopeptidase 23B)
- MRAS (muscle RAS oncogene homolog)
- MT-TS2 (mitochondrially encoded tRNA serine 2 (AGU/C))
- MYO5A (myosin VA)
- MYO7A (myosin VIIA)
- NCF1 (neutrophil cytosolic factor 1)
- NDN (necdin, MAGE family member)
- NRAS (NRAS proto-oncogene, GTPase)
- OCA2 (OCA2 melanosomal transmembrane protein)
- PAH (phenylalanine hydroxylase)
- PAX3 (paired box 3)
- PDE4D (phosphodiesterase 4D)
- PDPN (podoplanin)
- PDZD7 (PDZ domain containing 7)
- PEX1 (peroxisomal biogenesis factor 1)
- PEX10 (peroxisomal biogenesis factor 10)
- PEX11B (peroxisomal biogenesis factor 11 beta)
- PEX12 (peroxisomal biogenesis factor 12)
- PEX13 (peroxisomal biogenesis factor 13)
- PEX14 (peroxisomal biogenesis factor 14)
- PEX16 (peroxisomal biogenesis factor 16)
- PEX19 (peroxisomal biogenesis factor 19)
- PEX2 (peroxisomal biogenesis factor 2)
- PEX26 (peroxisomal biogenesis factor 26)
- PEX3 (peroxisomal biogenesis factor 3)
- PEX5 (peroxisomal biogenesis factor 5)
- PEX6 (peroxisomal biogenesis factor 6)
- PITX2 (paired like homeodomain 2)
- PNPLA6 (patatin like domain 6, lysophospholipase)
- PRDM16 (PR/SET domain 16)
- PRKAR1A (protein kinase cAMP-dependent type I regulatory subunit alpha)
- PRKCZ (protein kinase C zeta)
- PRPH2 (peripherin 2)
- PRR12 (proline rich 12)
- PTEN (phosphatase and tensin homolog)
- PTPN11 (protein tyrosine phosphatase non-receptor type 11)
- RAB27A (RAB27A, member RAS oncogene family)
- RAF1 (Raf-1 proto-oncogene, serine/threonine kinase)
- RASA2 (RAS p21 protein activator 2)
- RERE (arginine-glutamic acid dipeptide repeats)
- RFC2 (replication factor C subunit 2)
- RIT1 (Ras like without CAAX 1)
- RLIM (ring finger protein, LIM domain interacting)
- RRAS (RAS related)
- RRAS2 (RAS related 2)
- SALL4 (spalt like transcription factor 4)
- SKI (SKI proto-oncogene)
- SLC45A2 (solute carrier family 45 member 2)
- SNAI2 (snail family transcriptional repressor 2)
- SNRPN (small nuclear ribonucleoprotein polypeptide N)
- SOS1 (SOS Ras/Rac guanine nucleotide exchange factor 1)
- SOS2 (SOS Ras/Rho guanine nucleotide exchange factor 2)
- SOX10 (SRY-box transcription factor 10)
- SPEN (spen family transcriptional repressor)
- SPRED2 (sprouty related EVH1 domain containing 2)
- STX1A (syntaxin 1A)
- TBC1D32 (TBC1 domain family member 32)
- TBL2 (transducin beta like 2)
- TMEM270 (transmembrane protein 270)
- TP63 (tumor protein p63)
- TYR (tyrosinase)
- UBE3A (ubiquitin protein ligase E3A)
- UBE4B (ubiquitination factor E4B)
- USH2A (usherin)
- VPS37D (VPS37D subunit of ESCRT-I)
- WHRN (whirlin)
- XYLT2 (xylosyltransferase 2)

Phenotype: Abnormal iris pigmentation
Abnormal pigmentation of the iris.
Identifier: HP:0008034
Parent terms: is a Abnormality iris morphology
Child terms with annotated genes: Blue irides (57); Brushfield spots (14); Iris hypopigmentation (57); Stellate iris (3); Iris transillumination defect (14); Asymmetry of iris pigmentation (25)
